glaucoma
Rattus norvegicus, Alliance of Genome Resources disease annotations

An eye disease that is characterized by an unstable or a sustained increase in the intraocular pressure which the eye cannot withstand without damage to its structure or impairment of its function.

Identifier: DOID:1686
Synonyms: glaucomas
Parent terms: is a eye disease; is a ocular hypertension
Child terms with annotated genes: primary congenital glaucoma (7); proximal renal tubular acidosis-ocular anomaly syndrome (1); Weill-Marchesani syndrome 2 (1); anterior segment dysgenesis 3 (1); anterior segment dysgenesis 4 (1); open-angle glaucoma (62); phacogenic glaucoma (19); angle-closure glaucoma (17); neovascular glaucoma (3); Early-Onset Glaucoma (1)
Evidence codes: IDA direct assay; IEA electronic annotation; IEP expression pattern; IMP mutant phenotype

Associated genes (67):
- Muc5ac (mucin 5AC, oligomeric mucus/gel-forming): marker via orthology, IEA based on MUC5AC (Hsa)
- Bex3 (brain expressed X-linked 3): marker, IEP PMID:19682984
- RT1-Db1 (RT1 class II, locus Db1): implicated via orthology, IEA based on HLA-DRB1 (Hsa)
- Ntrk2 (neurotrophic receptor tyrosine kinase 2): marker, IEP PMID:10711692; IEP PMID:32872441 | implicated, IDA PMID:20357199
- Cfh (complement factor H): marker via orthology, IEA based on CFH (Hsa)
- Anxa3 (annexin A3): marker, IEP PMID:18055803
- Sncg (synuclein, gamma): marker, IEP PMID:11933054 | marker via orthology, IEA based on SNCG (Hsa)
- Bdnf (brain-derived neurotrophic factor): implicated via orthology, IEA based on BDNF (Hsa) | marker, IEP PMID:10711692 | implicated, IDA PMID:21498611
- Mas1 (MAS1 proto-oncogene, G protein-coupled receptor): implicated, IMP PMID:23702784
- Fas (Fas cell surface death receptor): marker via orthology, IEA based on FAS (Hsa)
- Ptgs1 (prostaglandin-endoperoxide synthase 1): marker via orthology, IEA based on PTGS1 (Hsa)
- Map1lc3a (microtubule-associated protein 1 light chain 3 alpha): marker, IEP PMID:24136224
- Cdkn1b (cyclin-dependent kinase inhibitor 1B): marker, IEP PMID:16707124
- Epor (erythropoietin receptor): marker, IEP PMID:17554621
- Ace2 (angiotensin converting enzyme 2): implicated, IDA PMID:23702784
- Hdac1 (histone deacetylase 1): marker, IEP PMID:28990066 | marker via orthology, IEA based on HDAC1 (Hsa)
- Serpine1 (serpin family E member 1): marker via orthology, IEA based on SERPINE1 (Hsa)
- Tnf (tumor necrosis factor): implicated, IMP PMID:22802951 | marker, IEP PMID:20574020
- Mmp9 (matrix metallopeptidase 9): marker via orthology, IEA based on MMP9 (Hsa)
- Foxc1 (forkhead box C1): implicated via orthology, IEA based on FOXC1 (Hsa)
- Vegfa (vascular endothelial growth factor A): implicated, IMP PMID:23416159 | marker, IEP PMID:18728749
- Ptpn11 (protein tyrosine phosphatase, non-receptor type 11): marker, IEP PMID:30341011 | implicated, IMP PMID:30341011 | marker via orthology, IEA based on PTPN11 (Hsa)
- Txn1 (thioredoxin 1): marker, IEP PMID:18701913
- Gem (GTP binding protein overexpressed in skeletal muscle): marker, IEP PMID:28990066
- Apoa4 (apolipoprotein A4): marker via orthology, IEA based on APOA4 (Hsa)
- Mir200c (microRNA 200c): implicated, IMP PMID:23272142
- Becn1 (beclin 1): marker, IEP PMID:22476098
- RT1-Bb (RT1 class II, locus Bb): implicated via orthology, IEA based on HLA-DQB1 (Hsa)
- Mir145 (microRNA 145): implicated, IMP PMID:34291866
- Bax (BCL2 associated X, apoptosis regulator): marker, IEP PMID:24357921
- Opa1 (OPA1, mitochondrial dynamin like GTPase): implicated via orthology, IEA based on OPA1 (Hsa)
- Sh3pxd2b (SH3 and PX domains 2B): implicated via orthology, IEA based on Sh3pxd2b (Mmu)
- Id1 (inhibitor of DNA binding 1): marker via orthology, IEA based on ID1 (Hsa)
- Ago2 (argonaute RISC catalytic component 2): implicated via orthology, IEA based on AGO2 (Hsa)
- Bcl2 (BCL2, apoptosis regulator): marker, IEP PMID:24357921
- Cntf (ciliary neurotrophic factor): implicated, IDA PMID:14725620 | implicated via orthology, IEA based on CNTF (Hsa)
- Heph (hephaestin): marker via orthology, IEA based on HEPH (Hsa)
- Nefh (neurofilament heavy chain): marker, IEP PMID:28498493
- Pbx1 (PBX homeobox 1): marker, IEP PMID:28990066 | marker via orthology, IEA based on PBX1 (Hsa)
- Sqstm1 (sequestosome 1): marker, IEP PMID:24136224
- Selenbp1 (selenium binding protein 1): marker via orthology, IEA based on SELENBP1 (Hsa)
- Ccnd2 (cyclin D2): marker, IEP PMID:18055803
- Atf2 (activating transcription factor 2): marker, IEP PMID:17586494
- Mettl23 (methyltransferase 23, arginine): implicated via orthology, IEA based on Mettl23 (Mmu)
- Txnip (thioredoxin interacting protein): marker, IEP PMID:18701913
- Ngf (nerve growth factor): marker, IEP PMID:18938194
- Ccr5 (C-C motif chemokine receptor 5): marker via orthology, IEA based on CCR5 (Hsa)
- Hnf4a (hepatocyte nuclear factor 4, alpha): marker via orthology, IEA based on HNF4A (Hsa)
- Lgr4 (leucine-rich repeat-containing G protein-coupled receptor 4): implicated via orthology, IEA based on Lgr4 (Mmu)
- Optn (optineurin): implicated via orthology, IEA based on OPTN (Hsa)
- Hdac1l (histone deacetylase 1-like): marker via orthology, IEA based on HDAC1 (Hsa)
- Ntrk1 (neurotrophic receptor tyrosine kinase 1): marker, IEP PMID:18817846 | implicated, IDA PMID:20943663
- Foxd3 (forkhead box D3): marker via orthology, IEA based on FOXD3 (Hsa)
- Jun (Jun proto-oncogene, AP-1 transcription factor subunit): marker via orthology, IEA based on JUN (Hsa)
- Nmnat3 (nicotinamide nucleotide adenylyltransferase 3): implicated, IDA PMID:24136224
- Ltbp2 (latent transforming growth factor beta binding protein 2): implicated via orthology, IEA based on LTBP2 (Hsa)
- RT1-B (RT1 class II, locus B): implicated via orthology, IEA based on HLA-DQB1 (Hsa)
- Bad (BCL2-associated agonist of cell death): marker, IEP PMID:16103353
- Epo (erythropoietin): marker, IEP PMID:17554621 | implicated via orthology, IEA based on EPO (Hsa)
- Lingo1 (leucine rich repeat and Ig domain containing 1): implicated via orthology, IEA based on LINGO1 (Hsa)
- Ngfr (nerve growth factor receptor): implicated, IDA PMID:20943663
- Pitx2 (paired-like homeodomain 2): implicated via orthology, IEA based on Pitx2 (Mmu)
- Myoc (myocilin): implicated via orthology, IEA based on MYOC (Hsa)
- Eef2 (eukaryotic translation elongation factor 2): implicated via orthology, IEA based on EEF2 (Hsa)
- Rftn1 (raftlin lipid raft linker 1): marker via orthology, IEA based on RFTN1 (Hsa) | marker, IEP PMID:28990066
- Wdr36 (WD repeat domain 36): implicated via orthology, IEA based on WDR36 (Hsa)
- RT1-Db2 (RT1 class II, locus Db2): implicated via orthology, IEA based on HLA-DRB1 (Hsa)

Further genes annotated to more specific terms (69):
Lrp2, Pon1, Tbk1, Gstt1, Fbn1, Adrb1, Clu, Gpnmb, Slc1a1, Slc1a3, Apoc3, Col18a1, Sod1, Mmp1b, Gucy1a1, Tfap2b, Il6, Hgf, Edn1, Gstm1, Cdkn2b, Crp, Asb10, Myrf, Lamb2,
Adipoq, Pax6, Mbl2, Sbf2, Gstm2, Tlr4, Esr2, Hspd1, Glul, Nos3, Meis2, Afap1, Cav2, Cyp1b1, Stra6, Il10, Tp53, Slc4a4, Mthfr, Lyst, Tek, Cdk7, Ntf4, Tyr, Acvr1,
Anapc2, Mmp1, Thbs1, Prss56, Gmds, Il2, Tap1, Cdkn1a, Ogg1, Adrb2, Ntm, Eln, Loxl1, Cat, Apoe, Cav1, Efemp1, Sod2, Col6a3
